GO term: collagen type XXIV trimer
Species: Homo sapiens
Database: Gene Ontology annotations
Description: A collagen homotrimer of alpha1(XXIV) chains; type XXIV collagen triple helices may participate in regulating type I collagen fibrillogenesis at specific anatomical locations during fetal development.
Identifier: GO:1990323
Parent terms: is a fibrillar collagen trimer
Aspect: cellular component
Evidence codes: IEA electronic annotation; NAS non-traceable author statement; TAS traceable author statement

Genes annotated directly (1):
- COL24A1 (collagen type XXIV alpha 1 chain): part of, TAS PMID:21421911; NAS PMID:29853175; IEA
